abnormal multiciliated cell
Xenopus laevis, Xenbase phenotype annotations

Abnormality of multiciliated cell.

Identifier: XPO:0100976
Synonyms: abnormality of multiciliated cell

Genes whose perturbation gives this phenotype (7):
- camsap3.L (calmodulin regulated spectrin associated protein family member 3 L homeolog): morpholino injection PMID:32482850
- kmt5b.L (lysine methyltransferase 5B L homeolog): morpholino injection PMID:37116939
- dnmbp.S (dynamin binding protein S homeolog): morpholino injection PMID:30863317
- dnmbp.L (dynamin binding protein L homeolog): morpholino injection PMID:30863317
- kmt5c.S (lysine (K)-specific methyltransferase 5C S homeolog): morpholino injection PMID:37116939
- kmt5c.L (lysine (K)-specific methyltransferase 5C L homeolog): morpholino injection PMID:37116939
- kmt5b.S (lysine methyltransferase 5B S homeolog): morpholino injection PMID:37116939
